# L-cysteine biosynthetic process

Organism: Aspergillus nidulans FGSC A4
Source: Gene Ontology annotations
Aspect: biological process
Evidence codes: IBA biological aspect of ancestor; IEA electronic annotation; IMP mutant phenotype

The chemical reactions and pathways resulting in the formation of L-cysteine, 2-amino-3-mercaptopropanoic acid.

Genes annotated directly (7):
- ANIA_01446 (cystathionine gamma-lyase CYS3): involved in, IBA | acts upstream of or within, IMP PMID:19685245
- ANIA_06648 (uncharacterized protein): involved in, IBA
- ANIA_07113 (putative cysteine synthase B): involved in, IBA
- cysB: involved in, IBA; IEA
- ANIA_05820 (cystathionine beta-synthase CYS4): involved in, IBA; IEA
- cysA: involved in, IBA; IEA
- cysF: involved in, IEA

Identifier: GO:0019344
Synonyms: cysteine anabolism; cysteine biosynthesis; cysteine formation; cysteine synthesis
Parent terms: is a sulfur amino acid biosynthetic process; is a serine family amino acid biosynthetic process; is a proteinogenic amino acid biosynthetic process
